# mesenchymal stem cell proliferation

Organism: Rattus norvegicus
Source: Gene Ontology annotations
Aspect: biological process
Evidence codes: IEA electronic annotation; ISO sequence orthology

The multiplication or reproduction of mesenchymal stem cells, resulting in the expansion of a stem cell population. A mesenchymal stem cell, or MSC, is a cell that retains the ability to divide and proliferate throughout life to provide progenitor cells that can differentiate into specialized mesenchymal cells.

Genes annotated directly (4):
- Six2 (SIX homeobox 2): involved in, ISO
- Abcg2 (ATP binding cassette subfamily G member 2): acts upstream of or within, ISO
- Scrg1 (stimulator of chondrogenesis 1): involved in, IEA; ISO
- Ndufs6 (NADH:ubiquinone oxidoreductase subunit S6): acts upstream of or within, ISO

Identifier: GO:0097168
Synonyms: MSC proliferation
Parent terms: is a stem cell proliferation
